metaphase/anaphase transition of mitotic cell cycle
Danio rerio, Gene Ontology annotations

The cell cycle process in which a cell progresses from metaphase to anaphase during mitosis, triggered by the activation of the anaphase promoting complex by Cdc20/Sleepy homolog which results in the degradation of Securin.

Identifier: GO:0007091
Synonyms: metaphase/anaphase transition by anaphase-promoting complex-dependent proteasomal ubiquitin-dependent protein catabolic process; mitotic metaphase/anaphase transition
Parent terms: is a mitotic cell cycle phase transition; is a metaphase/anaphase transition of cell cycle
Aspect: biological process
Evidence codes: IBA biological aspect of ancestor

Genes annotated directly (2):
- anapc2 (anaphase promoting complex subunit 2): involved in, IBA
- anapc1 (anaphase promoting complex subunit 1): involved in, IBA
